sarcomere
Mus musculus, Gene Ontology annotations

The repeating unit of a myofibril in a muscle cell, composed of an array of overlapping thick and thin filaments between two adjacent Z discs.

Identifier: GO:0030017
Parent terms: is a cellular anatomical structure; part of myofibril
Child terms with annotated genes: striated muscle myosin thick filament (3); striated muscle thin filament (23); A band (49); I band (164)
Aspect: cellular component
Evidence codes: IBA biological aspect of ancestor; IDA direct assay; IEA electronic annotation; ISO sequence orthology; ISS sequence or structural similarity; NAS non-traceable author statement

Genes annotated directly (28):
- Tnni3 (troponin I, cardiac 3): located in, IDA (part of cardiac muscle cell; part of left ventricle cardiac muscle) PMID:16481394; NAS PMID:31954841; IEA; ISO PMID:15601779
- Lman1 (lectin, mannose-binding, 1): located in, IDA PMID:14728599
- Actc1 (actin, alpha, cardiac muscle 1): is active in, IBA | located in, IEA; ISO
- Simc1 (SUMO-interacting motifs containing 1): located in, ISS; ISO
- Tmod1 (tropomodulin 1): located in, IDA (part of cardiac muscle cell) PMID:24840128; ISS; IEA; ISO
- Tnnt2 (troponin T2, cardiac): located in, IDA PMID:12738802; IDA PMID:16326803; IDA PMID:24364879; NAS PMID:31954841
- Syne2 (spectrin repeat containing, nuclear envelope 2): is active in, IBA
- Mybpc3 (myosin binding protein C, cardiac): located in, IDA PMID:17075052; IEA; ISO
- Ttn (titin): located in, IDA PMID:12651156
- Psma6 (proteasome subunit alpha 6): located in, ISS; ISO
- Ankrd2 (ankyrin repeat domain 2): located in, IDA PMID:12004005
- Ryr2 (ryanodine receptor 2, cardiac): located in, IDA (part of cardiac muscle cell) PMID:20226167; IDA PMID:20226167
- Habp4 (hyaluronic acid binding protein 4): located in, ISS; ISO
- Trpc1 (transient receptor potential cation channel, subfamily C, member 1): located in, IDA PMID:18268005
- Lrrc10 (leucine rich repeat containing 10): is active in, IBA | located in, IDA (part of cardiac muscle cell) PMID:23236519
- Syne1 (spectrin repeat containing, nuclear envelope 1): is active in, IBA | located in, IEA; ISO PMID:12408964
- Arf1 (ARF GTPase 1): located in, IDA PMID:14728599
- Actn1 (actinin, alpha 1): located in, IDA PMID:24364879
- Tnnc1 (troponin C, cardiac/slow skeletal): located in, NAS PMID:31954841
- Myom1 (myomesin 1): located in, IDA PMID:12651156; IDA (part of heart) PMID:16702235
- Fhod3 (formin homology 2 domain containing 3): located in, IDA (part of heart) PMID:22509354
- Adprhl1 (ADP-ribosylhydrolase like 1): located in, ISS; IEA
- Mmp2 (matrix metallopeptidase 2): located in, IDA (part of cardiac muscle cell; part of heart left ventricle) PMID:17349656
- Abra (actin-binding Rho activating protein): is active in, IBA | located in, ISS; IEA; ISO
- Ca3 (carbonic anhydrase 3): located in, ISO; IEA
- Abcc9 (ATP-binding cassette, sub-family C member 9): located in, IDA PMID:16085792
- Actn2 (actinin alpha 2): located in, IDA PMID:16585392; IDA (part of cardiac muscle cell) PMID:24840128
- Actn3 (actinin alpha 3): located in, IDA PMID:16585392; IDA (part of cardiac muscle cell) PMID:24840128

Genes annotated directly: located in, IEA; ISO (4):
- Calm2 (calmodulin 2)
- Calm3 (calmodulin 3)
- Acta1 (actin alpha 1, skeletal muscle)
- Calm1 (calmodulin 1)

Genes annotated directly: located in, IEA (14):
Ilk, Capzb, Mypn, Mybphl, Parvb, Dctn4, Mtm1, Mtmr12, Arhgef25, Csrp3, Sqstm1, Styxl2, Tcap, Cavin4

Genes annotated directly: located in, ISO (6):
Ak1, Hdac4, Mef2c, Obscn, Ryr1, Timp4

Genes annotated directly: located in, ISS; IEA; ISO (4):
Lmod2, Pyroxd1, Lmod1, Myh7

Complexes and other annotated entities (2):
- Cardiac troponin complex: located in, NAS PMID:31954841
- Ryanodine 2 complex: located in, IDA PMID:20226167

Further genes annotated to more specific terms (178):
Adra1a, Atp2a1, Sphkap, Rtn2, Pdlim2, Krt8, Slc4a1, Polr2m, Myl12b, Nos1ap, Synpo2, Mybpc1, Kbtbd13, Flnc, Cab39, Ank1, Ryr3, Dmd, Tpm1, Igfn1, Ctnnb1, Ky, Kat2b, Pgm5, Ppp3ca,
Pdlim7, Cmya5, Ppp1r12b, Dnajb6, Jph1, Tnnc2, Hrc, Prkd1, Smpx, Rpl15, Plec, Sorbs2, S100a1, Rem1, Neb, Pdlim1, Klhl40, Cav3, Kcna5, Kcne1, Tjp1, Nrap, Sync, Csrp1, Jup,
Trim63, Jph2, Bin1, Des, Aldoa, Ank3, Asb2, Frg1, Myzap, Nbr1, Mybph, Homer1, Tnnt1, Pygm, Rtl1, Myh2, Unc45b, Grk3, Flnb, Fbxo22, Smn1, Slmap, Kcnn3, Tnni1, Tmod3,
Myoz1, Bag3, Ankrd1, Synpo, Sptan1, Synm, Myh6, Fhl2, Myot, Tnni2, Pdlim3, Stk11, Ppp1r12a, Ppp2r5a, Glrx3, Psen2, Vcl, Scn5a, Cacna1c, Kcnn2, Csrp2, Krt19, Tuft1, Myh1, Akap4,
Trim54, Pdlim4, Pde4b, Grin2b, Trim32, Fhl3, Ggps1, Tpm2, Dnajb4, Tmod2, Ahnak2, Cacna1s, Tnnt3, Cfl2, Dst, Xirp2, Nebl, Slc2a1, Pdlim5, Parva, Fbp2, Myl3, Myom3, Itgb1bp2, Sri,
Fbxo32, Myl4, Ank2, Rpl7, Ldb3, Slc8a1, Cryab, Bmp10, Myoz3, Mybpc2, Fkbp1a, Tmod4, Kcnn1, Ankrd23, Fermt2, Hspb1, Pak1, Casq1, Scn8a, Myl7, Myo18b, Anxa5, Klhl41, Scn3b, Myom2,
Myl2, Nos1, Actn4, Rpl4, Sptbn1, Casq2, Lrrc39, 3425401B19Rik, Ppp3cb, Fkbp1b, Scn1a, Rpl17, Palld, Fbxl22, Capn3, Stub1, Flna, Synpo2l, Lmod3, Nexn, Atp2b4, Cacna1d, Pgm1, Kctd6, Rpl6,
Myoz2, Myl9, Smtnl1
